Kinase: NTRK2 (neurotrophic receptor tyrosine kinase 2)
Species: Homo sapiens
Database: KEA3, GTEx.coexp library
Content: genes co-expressed with the kinase across GTEx samples

Co-expressed genes (300):
ABAT, ABI2, ABR, ACBD7, ACSBG1, ACSL6, ADCY2, ADCY8, ADCYAP1R1, ADGRB1, ADGRB2, ADGRL3, ADORA1, AHCYL1, AIFM3, ALDH5A1, ALDH6A1, ALDH7A1, ALDOC, AMER2, AMOT, AMZ1, ANKS1B, APC, APC2,
AQP4, ARF3, ARHGEF26-AS1, ARHGEF4, ARL3, ARL6IP1, ARNT2, ASB3, ASIC1, ASPNAT, ASRGL1, ASTN1, ATP1A2, ATP1B2, B3GAT1, BAALC, BAIAP2-DT, BCAN, BEX4, BRD3OS, BRINP1, BRINP2, BRINP3, C18orf32, CA11,
CABLES1, CACNG4, CACNG7, CADM2, CASKIN1, CDH20, CDH4, CDIP1, CHST1, CHST10, CIT, CPE, CPNE6, CRB1, CRB2, CSMD3, CSPG5, CST3, CTNNA2, CTNND2, CTXN1, CYP46A1, DBX2, DCLK2, DCX,
DDAH1, DEAF1, DIPK1C, DLG2, DLGAP3, DLL3, DNAL1, DPF1, DPYSL2, DRC11, DSCAM, DTNA, ELFN2, ELOVL2, ENHO, ENKUR, EPB41L1, ERBB4, ETNPPL, FAIM2, FAM107A, FAM120C, FAM168A, FAM171A1, FAM171B,
FAM181B, FBXL16, FBXO2, FMN2, FOXG1, FXYD7, GABBR1, GABRA2, GABRB1, GABRG1, GAREM2, GDF1, GET1, GLUD1, GNAO1, GNB1, GPC5, GPM6A, GPM6B, GPR143, GPR37L1, GPR75, GPRC5B, GRIA3, GRID1,
GRIK4, GRM3, HABP4, HCN2, HEPACAM, HHIPL1, HSD11B1L, IDS, IL17D, ITM2C, ITPK1, JAKMIP1, JPH3, KBTBD11, KCNIP1, KCNJ10, KCNQ3, KIAA0319, KIAA0930, KIF1A, KIF5A, LANCL2, LGI1, LHFPL3, LHX2,
LINC00092, LINC00499, LINC01114, LINC01785, LINC01998, LINC02123, LINC02282, LIX1, LMF1, LMTK3, LOH12CR2, LRP1B, LRRC3B, LRRC4B, LRRC4C, LRRC7, LSAMP, LYPD1, LYRM9, MAGI2, MAP3K10, MAPK10, MAPK4, MCF2L2, MED29,
MEGF10, METRN, MIR9-1HG, MIR9-2HG, MLC1, MMD2, MORN4, MRO, MT3, MTSS2, MYO10, NACC2, NCAM2, NCAN, NCS1, NDP, NDRG2, NECAB2, NGRN, NIM1K, NKAIN3, NKAIN4, NLGN3, NORAD, NPAS3,
NR2E1, NRCAM, NRG3, NRSN1, NRSN2, NTSR2, NWD1, OBI1-AS1, OLFM2, OLIG2, OMG, OPHN1, OSTM1-AS1, PALM, PANTR1, PCDH10, PCDH9, PCDHGC3, PCYT1B, PEA15, PHACTR3, PHLPP1, PHYHIPL, PIANP, PITPNC1,
PLPPR1, PLPPR3, PLPPR5, POLR3H, PON2, POU3F2, POU3F3, PPFIA2, PPP2CB, PPP2R2B, PPP2R2C, PSD, PSD2, PTN, PTPRA, PTPRZ1, RANBP3L, RASL10A, RFTN2, RGS20, RIMS4, RLBP1, RORB, SALL3, SCD5,
SCG3, SCRG1, SEPTIN3, SEPTIN7, SERP2, SFXN5, SHISA7, SLC15A2, SLC18B1, SLC1A2, SLC1A3, SLC1A4, SLC25A18, SLC25A23, SLC35F1, SLC39A12, SLC6A1, SLC7A11, SLCO1C1, SLITRK2, SMIM45, SMOX, SNN, SNPH, SNTG1,
SNX32, SOX2, SRI, STMN3, STON2, STOX1, SYT11, THRA, TMEM132A, TMEM132B, TMOD2, TNIK, TNR, TP53BP2, TSC22D4, TSPAN7, TSPOAP1, TTYH1, TUBB2B, USP46, VAC14-AS1, WASF3, WDFY3-AS2, WWOX, YWHAE
